FANCM-MHF complex
Mus musculus, Gene Ontology annotations

A protein complex contains the proteins FANCM and MHF, or their orthologs, plays an essential role in DNA remodeling, protects replication forks, and is conserved in eukaryotes.

Identifier: GO:0071821
Parent terms: is a nuclear protein-containing complex
Aspect: cellular component
Evidence codes: IBA biological aspect of ancestor; IEA electronic annotation; ISO sequence orthology; ISS sequence or structural similarity

Genes annotated directly (4):
- Cenps (centromere protein S): part of, IEA; ISS; IBA; ISO
- Cenpx (centromere protein X): part of, ISS; IBA; ISO
- Faap24 (Fanconi anemia core complex associated protein 24): part of, IEA; ISO
- Fancm (Fanconi anemia, complementation group M): part of, ISS; IEA; ISO
